Organism: Candida albicans SC5314
Source: Gene Ontology annotations
Aspect: biological process
Evidence codes: IBA biological aspect of ancestor

Genes annotated directly (1):
- CAALFM_C603390WA (uncharacterized protein): involved in, IBA

GO term: malate transmembrane transport
A process in which a malate ion is transported across a membrane.
Identifier: GO:0071423
Synonyms: malate membrane transport; transmembrane malate transport
Parent terms: is a malate transport; is a carboxylic acid transmembrane transport
